Organism: Macaca mulatta
Source: Gene Ontology annotations
Aspect: cellular component
Evidence codes: IEA electronic annotation

Genes annotated directly (2):
- METTL1: part of, IEA
- WDR4 (WD repeat domain 4): part of, IEA

GO term: tRNA (m7G46) methyltransferase complex
A protein complex involved in the catalysis of the formation of the modified nucleotide 7-methylguanine (at position 46 in certain tRNAs, such as tRNA(phe) and tRNA(met). In yeast, it is a heterotetramer of two subunits, Trm8 (catalytic) and Trm82 (WD repeat).
Identifier: GO:0106143
Synonyms: Trm8-Trm82 complex; tRNA (m7G46) methyltransferase; tRNA m7G methylation complex
Parent terms: is a tRNA methyltransferase complex
